Relations of Homo sapiens TRIM75 in curated interaction databases, through Pathway Commons

TRIM75 interacts with ECT2 (BioGRID) [PMID 31586073]; EZH2 (BioGRID) [PMID 27634302]; KIF14 (BioGRID) [PMID 31586073]; KIF20A (BioGRID) [PMID 31586073]; SUZ12 (BioGRID) [PMID 27634302].